TARDBP
Homo sapiens, Harmonizome dataset Pathway Commons Protein-Protein Interactions

TAR DNA binding protein. HIV-1, the causative agent of acquired immunodeficiency syndrome (AIDS), contains an RNA genome that produces a chromosomally integrated DNA during the replicative cycle. Activation of HIV-1 gene expression by the transactivator Tat is dependent on an RNA regulatory element (TAR) located downstream of the transcription initiation site. The protein encoded by this gene is a transcriptional repressor that binds to chromosomally integrated TAR DNA and represses HIV-1 transcription. In addition, this protein regulates alternate splicing of the CFTR gene. A similar pseudogene is present on chromosome 20. [provided by RefSeq, Jul 2008] (NCBI Entrez Gene Database, 23435)

Link: http://www.ncbi.nlm.nih.gov/gene/23435
Set type: interacting protein
Association: protein-protein associations from low-throughput or high-throughput protein-protein interaction data
Measurement: association by data aggregation

Genes (2043):
AURKA CTNNB1 TTC9C CDK12 SEC24C NOM1 RAB10 HBA2 EEF1A2 WDR36 POLR3F RPLP0 SNRNP70 RPS19BP1 DDX27 RTCA ARF6 DYNC1LI1 SNRPD2 AK2 TOP1 THBS1 NCAPG RNF17 PPP3CB
H1-4 DIS3L2 NUSAP1 HNRNPM HDLBP TMEM160 GLRX3 MGME1 POLRMT IER3IP1 CPSF2 STIP1 KRT9 MRPL19 EXOC4 BUD31 ADNP EIF2S3 FYTTD1 RPL11 PNO1 ZCCHC3 PACS1 EED CSTF3
DARS2 KIF4A KPNA2 EBNA1BP2 ABCE1 NELFE COPS5 NSUN4 PURA CSNK2A1 SMARCA5 GALK1 SLC25A23 TANC2 SPATS2L LIMS1 RPS21 RPL15 HSPE1 CDC73 CHTOP KIF2A FARP1 TMEM109 ZCCHC10
ATIC RUVBL1 SEC31B HUWE1 CLP1 KRT1 SCAP TRIM32 CCT4 MTA3 ATM DDX39B CHCHD3 IGF2BP1 PLCD3 RPSA THAP1 PPIL1 GTF2E1 SUMO1 SAFB AZGP1 TCP1 SRP19 LRRC15
UBE2NL KCTD12 DIMT1 RPL30 LARP1B ELF2 KDM1A ANKHD1 HNRNPA3 KRT71 NUP155 MYO1B SHOC2 NSD2 ERI2 G3BP2 GTF3C2 PPP1CA NBR1 HARS1 RPRD1A NUP153 LMO7 TGM3 RANBP6
RBMS1 RBM15 PECR SCAF4 CBX3 VPS51 HNRNPDL VDAC1 NXF1 EIF5A2 GNL3L SEH1L HADHB NUBP2 ALYREF PSMA7 GLUD1 VPS33A VPS35 ANAPC1 GVINP1 KRT85 RPS4Y2 BBS9 NUP50
PRRC2C IFI16 ACIN1 RPL14 CAMSAP3 POLB LSM2 SRSF9 BMS1 AP3B1 FAU KRT19 THOC2 SNAP29 EIF4E ACTA2 MRPL43 EXOSC4 ARRB1 SSR4 RHOT1 PTPN23 WDR5 ALDOA TSLIG3A
STAG1 SRSF10 RPL26 SRP72 RAB23 DNMT1 SEC23B TUBB4B MRPS15 VPS36 HSPA5 RPA1 MAP2K7 MAGED2 SPTBN1 SGPL1 PEBP1 PIK3R2 RPA2 POLR2A RSL1D1 NOP10 SMARCC2 TUBGCP4 GTF3C1
CASP7 DCTN1 SKA3 U2AF2 PSMD1 DAP3 RPS15A RNASEH1 MED4 ELL2 TMEM33 EIF3B NUDT16 TBC1D15 DDX20 VSIG8 ADD3 MCM7 DDX56 PABPC4 EHD4 MATR3 POLR2G PPID PPP2R1A
TRIM41 DNAJC9 TPI1 CDK2AP1 TUBGCP2 MZT2B SYMPK TFG MTHFD1L CDK9 PARVB GEMIN4 CLIC1 GRB2 MTHFD1 RPS13 DDX1 BAG2 FARSB WRNIP1 ATXN2 PRPF6 EXOSC7 CCDC59 RPL7A
ACTL6A NSRP1 SDHB CHD7 EIF3F BRD4 ERI1 POLR3E RPL18A LARP1 PEG10 PRPF38B TOB1 RPL6 TNFAIP2 MYH2 HSPA12A CDC27 PELP1 DHX16 KPNB1 TFB2M ATRX SNUPN PHB2
MAPK1 SEC31A EPS15 PRPF39 MED27 RPL35 NUCLEOLIN CHLSN POLDIP3 RBM42 HSPA1L SRSF11 MAP1S ATP5F1C PJA1 UBE2S SRPRB ARFIP1 ITPK1 ARID1A CSTB RPS28 SRP14 LRPPRC METTL16
RACK1 RPTN POLG VDAC2 SEC61A1 WDR41 GART KEAP1 CSNK2B HLA-B EPN1 HKDC1 NR2F6 S100A7 TSR2 RNH1 STK3 YES1 TOX4 MAP1LC3A ERLIN1 ORC2 RRP36 DSP HERC1
SF3B2 RANGAP1 SET NCAPH UNC80 NUFIP1 EXOSC6 PSMB2 GNAI3 ANAPC2 RAC3 CAVIN1 EFTUD2 CEP55 GTPBP1 DDRGK1 MCM5 TRIM33 MED17 ASPH BZW2 ZNF346 MED26 CCT7 RPL23A
NOP16 MED11 DPY30 CAPRIN1 PFDN2 CCAR1 SCYL2 RFX5 HIKESHI MPP2 DDX47 MED8 SRSF6 TRA2B KIF27 STK4 ESD PSMC1 PAIP2 HARS2 CELF1 DDOST COQ8A NAA38 RPL13
PRPF8 KRT75 MACF1 BUB3 TRUB1 TF DSC1 USP39 ANLN SREK1 DNM1L WDR62 H3-4 ANAPC10 EIF2S1 VAPA CCT3 GMDS ATP5F1B RANBP2 RARS1 SERPINB3 SF1 RBM14 COPS6
GPS2 MED10 LENG1 RPS29 APP EDC4 HNRNPH1 NCAPD3 POLR2E ANXA2 AFF4 GOLGA7 PSMD13 C1orf35 MRM1 MDN1 EPB41 GULP1 VIM LYZ POLR3D METTL13 EEF1A1 NOLC1 F8
PSMD12 KRT82 NOA1 RNF10 TRRAP IMMT AP2B1 RPUSD2 LRWD1 SRPK1 EIF2D DNAJC13 HNRNPUL1 MAP2 AFG2B UNC45A TFAM PCNT STT3A HSPH1 NOC3L TUBGCP3 U2SURP AUH TUFM
FASTKD5 TMOD3 POLR2J ATP5PD SUGP2 GANAB EIF4A1 CDC42 OTUD4 TOPBP1 NUP107 RPL19 SIN3A DNAJA2 FIP1L1 PSME3 NSFL1C ILF2 EIF4A3 CDSN OGT AAMP PSMD2 PUM2 RALY
ACSM3 BET1 PRDX3 MRPS12 DDX5 DDX24 MICU2 NRG1 RAB8B RASSF5 CCT6A MRPL12 RB1CC1 PKM GFAP TIMM44 DNAH1 RFX1 MTA2 TRMT112 EIF4G3 H1-3 ACTC1 PARP2 NUF2
RPL21 OXSR1 POLR3C NCOR1 KRT3 CMSS1 HSP90AB2P DYNC1LI2 TSR1 WDR43 ZBTB9 ASCC2 CKAP5 SAMHD1 PIK3R4 RNPC3 MCM2 RCBTB1 ANXA11 PRCC MED16 NSUN5 MSH3 ZMAT5 NIBAN2
POLR2D ESYT1 UCK2 TXN BRD8 DLST SMC4 PRP4K KRT76 RBM4B MACROH2A1 ARCN1 BRD2 PURB SYNCRIP PSPC1 ACO2 DDX6 CTCF GM2A GEMIN5 DDX17 STRAP ATP5ME FBL
SNX2 SMC1A RPS6KA4 NUDC STOM ARGLU1 POP4 SNRNP40 RBM39 NUP210 MYO15B ZC3HC1 RAC1 FXR1 TRIM28 PPIL4 ESF1 API5 EIF2B4 HPSE LDHA RPLP1 MORF4L2 ECT2 UTP23
MOGS ARL2 PTCD1 TIAL1 H4C6 NQO1 EIF4G2 EHMT1 PSMD3 HMMR SMURF2 HNRNPL LIN7A PSMA3 HSP90AB1 NHP2 YLPM1 LARS1 UBR5 DDX52 FLOT1 GNA14 AGL GARS1 CHERP
NIPSNAP1 CASP3 PCMT1 GNL3 SRSF3 TMPO MED18 PEF1 CSTF1 PRPF3 WDR18 SF3B3 LYAR GP1BB LARP7 UBR4 RPS24 DOCK1 ARHGEF2 TRA2A CPSF3 FAM110B ACTR1A ARL8B KIF11
PUM3 CNOT12 TJP2 RPS17 KRT31 PPA1 EXOSC2 SERBP1 LSM3 HOXB9 ZNF768 UBTF FASN KLHL40 SPEN ATP5F1D PSMD11 ASCC3 CAMSAP2 SNRPD1 UCHL5 POGZ MYH10 HIP1R HSPA8
KRT2 SHMT2 ZNHIT3 ILF3 PKP1 TIA1 YEATS4 XRCC5 MLKL RFC1 EPB41L1 MED13L FBXO6 FRG1 MTDH PPP1R10 ZC3H15 UBD SMC2 RPS7 METTL1 TSG101 MRPL22 SETDB1 APC
WWOX RNPS1 DDX41 SCRIB SFPQ H1-5 USP7 MRPL11 DDX28 TTLL12 COPG2 ABCF1 TRMT61B RBM4 MRPS7 UBA5 NELFB PIN1 COPB1 KIFBP CANX PATL1 SMN2 TYMS HNF4A
MAGEE2 MED19 YWHAZ WIZ PARP4 STAG2 SHROOM3 MSI2 CHD1L KRT80 MAT2A POLR2K HNRNPLL PDLIM7 SRSF2 TTK PGAM5 KRT14 YBX3 SND1 FSCN1 MRPS14 XPO1 ANP32B MRTO4
DOCK8 DDX31 SNRPC CLTA NCBP1 PES1 NARS1 NR2C2 TRMT2A PHGDH CCDC124 PDCD7 GNB3 AHNAK RAD50 SRSF4 BUB1 RPS8 H1-10 FAM120A SNRPD3 RAB35 EXOC7 CBL DHX9
KLF16 PRDX4 FEN1 LSG1 RACGAP1 INTS8 AXIN1 KRT8 ETV6 RPL23 RPS16 MYBBP1A ACTN4 NFKB1 ARHGEF17 CHD8 MICU1 BANF1 PPFIA1 RIF1 GSK3B ZC3HAV1 TRAP1 RBM26 SSRP1
CRKL ADGRV1 HYOU1 C1QBP DRG1 SHC1 DIAPH3 DNAJA1 YY1 LRRC59 RPL32 NAPA SRPRA YTHDF3 MACROD1 UBE2M PTCD3 APEX1 CHMP2A PPP1CB AFG2A DLAT RXRB GATAD2A TGS1
C19orf53 XRN1 CUL2 TUBB2A ACLY PRPF31 YWHAH MRPS18B SRP68 POLR2B CDK1 YTHDF2 PKN2 GSTP1 OAT EEFSEC ZC3H11A UBE2Q1 SRP54 HBZ GATAD2B RPL31 SF3A1 LRRC40 HNRNPU
UBE2L3 BEND5 SARS1 GNAS LDHB PNP DOK7 NKRF IQSEC1 MRPS2 UPF1 SART3 GIGYF2 TRIP13 NUMA1 MYO18A MYL6 ALDH18A1 TARS1 ARHGEF1 RAC2 ARL1 SUPT4H1 AGO3 LSM14A
TFCP2 DDX42 CHD4 HNRNPCL1 SNRNP27 TCF20 COXFA4 MRPL44 HOXA9 ANAPC7 DDX21 HTATSF1 STBD1 FANCD2 LTV1 SAFB2 ABL1 MBNL1 NUP37 CDKN2AIP RER1 ZNF638 PSMA4 ME2 RPL36
CORO1C RPP38 DDX55 AP2M1 LIG3 RTRAF POLR3A NEK9 XPO6 IARS1 YARS1 PUF60 NAA15 FOXK2 NOL8 POLR2F USP48 MOV10 CDK3 PRMT1 CAPZA1 KYAT3 TUBB6 RUVBL2 RBFOX2
HELLS WDR77 TBC1D2B PEG3 ABT1 LRRC47 AARS1 DNALI1 RBM28 TTN COA5 ANXA1 HSPA4 YIPF1 HADHA STMN1 ATP5PO HCFC1 IK CWF19L1 RFC3 TUBA3C IPO4 NAP1L1 YTHDF1
PRKAG1 CCDC77 ANXA7 PBXIP1 CPSF1 KANSL1 TJP1 CDK8 SESTD1 RRP12 DSG1 NOB1 CKB SNRNP35 PABPN1 TUBA1C RBM27 DHX8 PUS7 MED9 GSPT1 DDX3X MCCC2 TUBA4A NCAPD2
VPS33B MAZ TMLHE CHTF18 AP2S1 CALR DOCK7 GTF2B HSPA9 COL1A1 POLR1C SNAPC4 HDAC2 FN1 KIDINS220 BAZ1A PFKM RPS10 TLN1 BUD23 TRMT61A NIPSNAP2 MARCKS VCAM1 RPL8
SCAF8 PTPN11 TOMM70 SLC27A2 MED14 TPX2 LIN7C ETF1 IQGAP2 BRIX1 ASF1B SMARCAL1 DHRS2 NARF TRIP11 BID MED7 BCLAF1 LYPLA1 KRT6A SPTAN1 KRT33B ELAVL1 RPL36A LARP4B
PNPLA6 QARS PDIA6 EXOSC5 ELP1 PNN HK2 LONP1 XAB2 PATZ1 CAPG SAR1B SMARCD1 EPB41L3 ATP5PB CSNK1A1 CHCHD1 GABARAP MPHOSPH10 NOP9 SUPT16H MKI67 ZRANB2 CTSA KRT78
RFC5 NCOR2 CLTC CDK17 CENPV HNRNPUL2 H2BC13 GIPC1 RPS3 LAMA5 ALB EIF4G1 PYCR1 RAD21 FIS1 NACC1 CDC42EP1 CUL3 RAP2B ATXN2L EEF1E1 FGFBP1 ARG1 MSX1 AP1B1
POLR2L MED22 RBBP5 PPT1 MED23 HNRNPA0 ARAP1 RCN2 RBM12B RPAP2 VCP CTSH NSUN2 RPS14 NME2 MRPL41 RPL7 KPNA1 PPM1D GPATCH4 RAB11FIP5 PLEC UPF2 HEXIM2 NDUFS1
COPA AMPD1 GTPBP4 HSPA1B XRCC6 MYL12A POLD1 SRSF1 EWSR1 TOP2A HEY1 MRPS11 RPS6KB2 EEF1G PPIH SNRPB COPS3 SDHA VASP UBA52 MRPL40 HNRNPK VRK1 EIF3E CFAP410
KRT35 SRSF5 SETX LMNA DARS1 COIL BUB1B GNL2 EEF1D DDB2 MLH1 PSMC2 FKBP4 CDC16 ROCK2 POLR2I PSMC5 CTPS1 SSBP1 SEPTIN7 MED31 TIMM50 IPO7 KIF21A FLII
CWC15 DDX46 NONO MAP1B EIF5B HIP1 MBD3 SQSTM1 SART1 MEMO1 RPS23 IRAK2 GPI STK24 CAPNS1 HMGB2 PCM1 TRIM21 HSP90AA1 RPL37 TARS2 GTSE1 INPPL1 AFDN POLD2
CPNE3 PYM1 SRRM2 NOP53 QPCTL USO1 MED6 ENAH KANSL3 PWP1 DDX18 PCBP2 PWP2 SRSF7 ACP1 EIF4H PDIA3 SCN3A PSMC4 STAB1 H3-3A DICER1 XRCC1 UBL5 CMAS
TMC1 HMGB1 NACA RBM34 SYNE1 NOP58 TWF1 TRAF6 KRT5 SLC25A6 TUBB CDK4 PLRG1 YTHDC2 CIRBP RPS18 YKT6 DDX50 HNRNPA2B1 RPA3 GCN1 NDUFS3 SRI MRPL18 PFKP
TAF15 GRSF1 ANAPC5 SRRM1 CLASP2 TRMT1L NMT1 MRE11 SF3B1 SMARCC1 MAP2K3 TSN SCAF11 ADAMTSL4 RPS4X EMD UTP18 ARAF RPL22 KRT13 ENO2 EEF2 RPLP2 ADAR RAE1
MED12L MYCBP2 RBBP4 WAPL EIF3H PHF5A P4HB NCOA5 PLOD1 GNB1L DNAJC10 CSDE1 AKAP8 BYSL TMED10 GTF2I MORF4L1 DDX19B RANBP1 IPO5 ASH2L ALKBH5 VAMP8 CIZ1 RNF130
EIF5A RBMXL2 MAD1L1 YWHAE COX5B WBP2 TNRC6B GPKOW ARHGEF28 MTREX MRPL15 FASTKD2 RASAL3 SOX15 DYNC1H1 MED20 ZNF326 TEX15 SEC23A POLG2 TNFRSF14 HNRNPR ATG4A DCD PLS3
CTNND1 SUPT5H SUGT1 DECR2 RNF4 MCM4 EIF2S2 FTO TRIM56 EXOC2 UMPS MRPS17 KRT24 RPS6 CCNB1 ESS2 CSTF2 DBR1 BAG3 SNRPN SF3B5 MED29 AURKB PMVK KCNAB2
DDX3Y NSMAF HSP90B1 RPL34 WDR6 LIN28B USP8 IRAK1 SEC16A PPIG QKI SUMO2 RAP1B POP1 H2BC21 DSG4 HSP90AA2P KRT16 EIF2AK2 CCT2 TMEM214 UTP3 NOC4L MRPL48 OLA1
ATG7 MIF AHCTF1 CTNNA1 SF3A2 IGHG1 U2AF1 APRT MAGED1 CSNK1D EXOC3 LUC7L THOC6 IPO9 SUB1 ARF5 TOE1 EPPK1 PAICS RRP1 CDK2 DNM2 TRIM29 BMI1 KRT77
ANK2 PCF11 PUS7L CCNT1 TUBG1 NELFCD ARPC3 PPIA HIRA PICALM NFIC VTA1 SLC25A5 SSUH2 ENO1 GTF3C4 CARM1 RECQL5 PRKDC KIF2C FOXK1 ASF1A CCT8 TOMM34 HSPA6
PRKN SACS THRAP3 ATP5F1A SYK TBL1XR1 SNX3 ZC3H4 NF1 SEC24B HNRNPF EIF3I LUC7L2 RBM19 DGAT2L7P EIF3A RTCB PSTPIP2 UBAP2L LRRC1 NUP214 HMGA1 PELO ARF4 MARS1
RNF32-DT MARK2 RPL10A HNRNPC POFUT2 STAT3 DMAP1 RPS27 SDCBP POLR2C GPC6 USP24 HDAC1 IMP3 UBC ENKD1 RFC2 CARD10 KHDRBS2 GTPBP10 AIMP2 HNRNPH2 DLD CNP IST1
CCDC47 PFKL TUBA3E SMARCAD1 LARP4 RPS3A POLR2H NAP1L4 CD2AP CALD1 INTS12 CPSF7 GAR1 PUM1 EPS15L1 RAN DNAJB6 FUBP1 FAF1 DKC1 UHRF1 MAP4K4 SNRNP200 ADRB2 MRPL9
RECQL UBE2E3 XPO5 ATG3 TRIM45 EIF3L ERCC1 CAPN1 GSTK1 NOC2L NIPBL SNRNP48 JUP NARS2 CNBP RPL26L1 G3BP1 HBG2 MRPS35 DHCR24 TUBB3 HOXC8 MED28 KRT10 AP2A1
DHX57 SRBD1 WDR48 YWHAQ CELF2 KARS1 PSMB5 FERMT3 SLC25A13 SUPV3L1 CROCC XIRP1 GABARAPL2 EIF3K NME1 CLPB TNRC6C SEPTIN9 CFL1 TERF2 HNRNPD CAD CLTCL1 MAP7D1 GUF1
CCNC HBE1 AIFM1 MRPS9 EML4 SLIRP MED30 MED1 RBM3 ZC3H12C AGBL1 PRPF19 CTTN CPT1A TNPO1 NAT10 RPS4Y1 MRPS28 RARS2 NFKB2 RO60 CSK PYGL SFI1 XRN2
RPL27A PIP4K2A PAXIP1 ERCC6L FUS RAVER1 LMNB1 RBM8A KRT27 PSMB1 EXOSC10 KCNAB1 DBN1 RCC1 ZHX1 MAP7D2 H1-0 COLGALT1 DECR1 ATR CPSF6 NUP88 ATP1A1 MRPS34 MTPN
INTS6 PSMC3 NDUFA2 FYCO1 PRDX2 HSD17B4 APOBEC3B COL17A1 FLNC MYH9 DTYMK PTBP1 HOXC9 DCTN2 CAND1 ATP6V1G2 SNX12 MSANTD4 HNRNPH3 MED15 PKP3 SERPINE1 NPM1 RASSF1 PDHA1
KHSRP MED25 TFPI PFN2 PINX1 ZC2HC1A ITGA5 BCL7C RPL17 CHAF1A IGF2BP2 LENG9 UBE2N HEATR1 HSPA7 KMT2D IGF2BP3 TAOK1 DHX30 ERH BABAM1 TAF9 CDC20 TAF5L COASY
SACK1D DHX15 ESYT2 PBRM1 YARS2 DIDO1 ACTB GSDME CHMP4B DIS3 PAFAH1B3 VIPAS39 NBN INTS3 SLC1A3 MELK LAGE3 RFC4 RPS11 CHEK1 KLHL12 UFL1 FMR1 RPS12 IQGAP3
BLM SMCHD1 CRYBG1 FANCI LRRFIP2 KPNA6 SMARCA4 URB1 SNRPG HSPD1 RNMT PRC1 DUT TTBK2 CSE1L PAK1 DOK1 MAGT1 ESRP2 FHOD1 MAP2K4 INTS1 MRPS23 DDX19A USP10
LSM14B NOP2 IGF2R UBQLN1 ANKRD17 NELFA PFN1 EIF4A2 NSF CYP2C8 RPS27A RRS1 GOLGB1 NUP93 PCNA HDAC6 VARS1 HIC2 ZFR HELZ PRDX1 RBMX RCC2 SMC3 RBM45
APOE MAP1A UBQLN2 UBL4A KNL1 PARVA MED12 MRPS22 DHX38 TDRD5 SNU13 SLC3A2 GMPS NUDT21 ZNF281 TAF12 ZYX HS2ST1 RPS2 HBS1L PPP2R1B PGD RABAC1 PAK4 TECR
UBB EIF3C HACD3 HNRNPA1 RPS19 POP5 IMPDH2 SRRT PRMT5 ERAL1 A1CF EPRS1 CSNK1E AKR7A2 RAB1A C18orf32 YAE1 ZCCHC8 ANKFY1 PYCR3 SENP3 RPL24 CDC5L LSM7 CPSF4
BAG4 S100A8 KRT6B SDAD1 NOP56 FLYWCH1 MAP2K2 RPS15 PTBP3 CKAP4 CUL1 TP53 NEK1 RBM12 PIMREG ATG16L1 PPP1CC PI4KA FLNA ZNHIT6 PSMA1 RPL28 PUS1 RAD18 PRPF40A
TNPO2 RPL10L SLC2A1 DAZAP1 PABPC1 UTP14A WDR33 DDX54 TSLIG3B RBM10 SF3B4 TRIM25 BZW1 RPP30 PRKAR2A YWHAB LYPLA2 HBG1 NUDT1 BLVRB PTRH2 DDX39A NUFIP2 EIF3D ACTR2
IRGQ KHDRBS1 FUBP3 MDH2 DHX36 ZBTB7C RPS5 ILK ACTR3 DUS3L MRPS18C MAP7 STON2 CCDC86 RPN1 BRCA1 EXOSC3 PDCD10 COPG1 EHD1 MTFMT SUMO3 PARP1 SRP9 AAK1
PTGES3 RPS20 BOLA2 MED13 ABCF3 VCL PDXK RPL3 NDC80 MED21 EEF1B2 VAT1 TRIP12 BCAS2 S100A9 RNF2 KTI12 TLN2 BRD7 MRPS27 SLTM DNAJC7 LSM1 CHD9 PCBP1
MAPRE1 MSI1 LANCL1 LSM4 DDB1 PSMC6 HSDL2 NUP188 CCT5 NEFM EHHADH HSPB1 VARS2 DDX23 CDC37 ALDH3A2 CACYBP STAU1 ZC3H12A H1-2 TCERG1 TCOF1 AKAP1 SEPTIN2 GTF3C3
GTF3C5 CLASP1 PRDX6 SNRPA GRIA4 RPL4 AGO1 HSPA4L POLR1G RBM7 SMU1 GRWD1 SSB CSNK2A2 ACOT9 ALDH1B1 PCMTD2 COPB2 ZFP91 RBM17 FLNB RPL38 LAS1L YBX1 EIF3M
SF3A3 XPC RIOK1 CNOT1 SNRPE DENND3 RPL12 LAD1 RBM22 MRPS31 AHSA1 MSH2 H2AC4 HMGB3 PRPF4 FLG2 TUBA1A TMTC2 ELAVL2 DES CNOT3 IRS4 SFN CAPZB PDCD6
THUMPD1 BCL2L2-PABPN1 AIMP1 FERMT1 MRPS16 RBM15B BACH1 RRBP1 MRPS26 TGM1 LUC7L3 RBBP6 STRBP GUCY2F DOCK2 NOP14 ORC3 CMYA5 LSM12 RRP9 SMARCE1 RPL10 CDC23 ACTBL2 STAT5B
CCDC88C POLD3 CHD3 SACK1H AQR DOCK5 LDLRAP1 APBB1IP PHB1 CSTA FTSJ3 PLOD3 HLTF RPS25 INTS13 ATG4B SNRPB2 CYCS GRB7 POLR3B GEMIN6 LSM6 SMARCA2 SMARCB1 PRRC2A
TUT4 SRPX TUBB1 RBBP7 RPL27 CTSD GAPDH PRKCI TSLIG3C ITGA4 TPR PRPH POLE LGALS1 HEXIM1 NTPCR RING1 RPS9 CAVIN3 MVP DPF2 RPL18 TAGLN2 MPG CNOT10
THOC1 MTAP SNW1 LGALS3BP ATAD3A PNKP MED24 RPS26 ZNF787 SNRPF ACAT1 MAGOH DYNLL2 RPL13A AHCY HSD17B10 MAP4 EXOC5 TSLIG2 AGO2 TUBA1B DIAPH1 EIF3G IQGAP1 MPO
NR2F2 POLR1A RPL5 WRAP53 RCOR1 S100A10 BTAF1 CDC14A EMG1 PLK1 H1-1 IQCB1 PDCD6IP FAR1 KRT6C SNRPA1 SERPINH1 TENT4A EXOC1 TRMT6 EIF4B PSMD9 ITSN2 PSMA6 HP1BP3
MSH6 RAMAC CLINT1 AHCYL1 PTBP2 SLC25A3 MCM3 CDK19 HNRNPAB CAMK2G ARFGEF2 UBN1 SRM NEDD4 RPL35A HAUS7 DEPDC7 EPS8L2
